negative regulation of protein K48-linked deubiquitination
Danio rerio, Gene Ontology annotations

Any process that stops, prevents or reduces the frequency, rate or extent of protein K48-linked deubiquitination.

Identifier: GO:1903094
Synonyms: down regulation of protein K48-linked deubiquitination; down-regulation of protein K48-linked deubiquitination; downregulation of protein K48-linked deubiquitination
Parent terms: is a negative regulation of protein deubiquitination; is a regulation of protein K48-linked deubiquitination
Regulates: negatively regulates protein K48-linked deubiquitination
Aspect: biological process
Evidence codes: IBA biological aspect of ancestor

Genes annotated directly (1):
- ubxn1 (UBX domain protein 1): involved in, IBA
